# SALL4 (spalt like transcription factor 4)

Organism: Homo sapiens
Source: ChEA3 tissue library, upper GI
Content: genes co-expressed with the factor in samples of this tissue

Co-expressed genes (300):
RP11-235E17.5, CROCCP5, PTP4A2P2, EIF4A2P2, AP000797.1, GCNT1P1, VN1R85P, PCDHA9, RP11-38C17.1, AKNAD1, AC254944.1, CTC-493P15.2, AC006026.1, NIT1, CLDN6, UPF3B, SLC4A5, GLRA1, TCF15, AMD1P4, CCDC92, NAGPA, C19orf25, ERCC4, RPL12P13,
HNRNPA3P9, F2RL3, ZNF716, H2BC19P, RPL12P2, HDIP1, RP11-326A19.5, RAD51D, GMNN, KLHL24, KIF15, SRSF10, ZWINT, EXOSC9, KNOP1, HMGB1P24, RP3-455J7.3, TMA7, WDR89, LRRC37A9P, ZNF333, KCNAB3, CTD-2206N4.4, FBXO42, AADAT,
POGZ, RP11-446P9.1, AGMO, ILDR1, INTS8, TIGD6, SMIM45, AC007347.1, OR8B1P, CCDC59, CTBS, ZSCAN30, RPL18AP3, FCRL1, POFUT4, RP11-404O13.4, RP11-420H19.3, AL136097.1, AC012671.2, PRSS54, CFAP144P1, FFAR1, RPS20P24, RP11-306I1.1, CCDC200,
POTEB3, TMEM239, ZCRB1, RP13-580B18.1, NOP56P3, PPIAL4A, CCDC15, FOXH1, SLC9B2, RPL12P1, CWC25, PTGER1, RP11-278C7.1, CRTAM, ANKRD31, PLCH1, SNRNP35, SLC36A2, PGM5P2, GLMN, RP11-241F15.10, RP11-271C24.3, RP3-347M6.1, FAM106A, PRAMEF14,
IL12RB1, DHRS7B, RP3-342P20.2, CNTFR, AC073072.1, FAM124B, SYCE2, CCDC167, FAM153A, ZNF574, ATG14, RBBP6, AHI1, ERCC8, CORO7, ZNF286A, ZNF143, ACRV1, NHS, RPL7P47, PARP4P2, ARHGAP28, APH1B, FMNL3, ALG11,
PMS2, TADA2A, RP11-597D13.7, RP1L1, ASB4, BTG3P1, NUP58, NANOG, PBDC1, RP11-566K19.8, MSI1, CRYBB3, LETM2, RP11-432B6.3, BBS12, RAD51C, NSMCE4A, SLC25A16, TSPAN12, SLF2, HINFP, NXNL2, KCTD6, PLIN1, DUSP2,
PPIAL4E, CCL22, E2F8, SLC35E3, ELOBP2, KATNA1, SPIRE2, TMPRSS12, SAV1, RPL5P30, MTM1, FAM238B, RSKR, ZNF80, SH2D6, C5, CFAP74, MIDEAS, C6orf141, SPMIP4, ASIC4, ARL3, WSB1, FUT2BP, OPRD1,
AC009060.1, HLA-DOA, HNRNPDL, YES1P1, PGP, TNFRSF25, DACH2, RPS4XP23, C1orf174, SKA1, AC010677.5, ZNF300, ITK, RPS10P20, UNC45B, NAA80, HADH, TPTE2P6, PIGX, KCNH5, STK3, MYO19, LRRC37A7P, HSPD1P11, DSCR8,
SNAI1, CENPU, CCDC160, ZNF404, UBE2Q2P2, MESD, ANKRD13A, CTB-167G5.6, PXMP4, RP11-624J6.2, ARMC2, PLAG1, RTN4IP1, RPSAP48, RARRES2, ARHGEF19, LEO1, IFT20, RPS4X, ZKSCAN3, RPL28, CCT6B, PIGW, WBP2NL, SOCS1,
STOML2, HAUS8, B3GAT1, AC018463.5, TOMM5, SLC35E2B, CSPG5, SLBP, EPB41L2, NME4, DDT, CLN3, PCDH11Y, C16orf86, MN1, CERT1, POLE2, TRAPPC3L, SNRPF, DIAPH3, SMAD2, PARP16, PFN1P8, P2RY8, IKBIP,
ZNF83, HAUS7, RPS18P9, SLC24A2, TBR1, SCIMP, MKKS, PPAT, LOXL3, RP5-961K14.2, RP3-337H4.6, ABHD18, ACTR6, UBXN2A, CEP76, NELL1, TP53RK, ID3, CARINH, RP11-252I14.1, RP11-253E3.1, H2BC14, GCFC2, ELF2, TMSB15A,
CCDC34, CXorf58, SLC9B1, RP11-471L13.3, ZNF43, GINM1, RAB42, ORC6, CATSPER2P1, RP11-295P9.2, HMGCLL1, UBE2T, SETDB2, YIPF2, ITPRIPL1, AIG1, SYT15, FOLH1B, ZNF549, RP11-567M21.3, RPL26, RP1-223H12.5, ZNF169, IRF8, HELB
